GeneRIF Biological Term Annotations
Organism: Homo sapiens
Source: Harmonizome
Statements describing functions of genes distilled from biomedical publications

proteindefective: HLA-DRA, POU2F1, RB1
tiprl1: LCMT1, PPME1, PPP2CA, PTPA, TIPRL
metanephros: HNF1B, NPHS1, NPHS2, SALL1
cadherine: CDH1, ITGB7
fibrosistubular: GSK3B, HAVCR1
sarcoglycans: BGN, FLNC
tumorgenicity: BIRC5, RGS17, TLE6
domainonly: AKT1, HEBP2, PHLDA3, PYDC1, TP53
macrophagecolonystimulating: CSF2, FN1, IL5, TNF
factorbbinduced: ETS1, PDGFB, THBD
apoptosisinhibiting: DIABLO, FAS, FASLG, IL18, TIMP3, TNF
stimulusresponsive: NEAT1, SFPQ
b3a2: ABL1, BCR
gpr30pi3kakt: GPER1, NOTCH1
protein15: BMP15, GDF9, PIP, SCGB2A2
d301v: PDGFRB, PTEN, NHERF1
proteinsirtuin: CREBBP, EPAS1, SIRT1
secretionexocytosis: SNAP23, VAMP3
lesionsintegrin: HSPG2, ITGAM, SDC2
factorab: CXCL8, EGFR, LDLR, RAC1
factorbeta2: CDH3, CCN2, SPHK1, TGFB1, TGFB2
offenders: APOA1, SLC6A4
ionselective: CLDN16, ORAI1
replicationblocking: POLD1, POLE
proteinacbd3pi4kb: ACBD3, PI4KB
repairdependent: ABL1, CHEK1, CHEK2, EXO1, MLH1, ZNF365
heterotaxy: ACVR2B, CRELD1, EVC2, NPHP4, SHROOM3, ZIC3
potentialreview: PAX3, PAX7
networking: BRCA1, FUS, PTK2, SPARC, STAT1
transcriptionalindependent: ABL1, KAT5
